GO term: glycerate kinase activity
Species: Rattus norvegicus
Database: Gene Ontology annotations
Description: Catalysis of the reaction: D-glycerate + ATP = 3-phospho-D-glycerate + ADP + 2 H+.
Identifier: GO:0008887
Parent terms: is a kinase activity; is a phosphotransferase activity, alcohol group as acceptor
Aspect: molecular function
Evidence codes: IBA biological aspect of ancestor; IDA direct assay; IEA electronic annotation; ISO sequence orthology; ISS sequence or structural similarity

Genes annotated directly (1):
- Glyctk (glycerate kinase): enables, IDA PMID:6252205; IEA; ISS; IBA; 1 more
